microRNA set: GO0019915 lipid storage
Species: Homo sapiens
Database: miEAA, miRWalk GO mature

microRNAs (30):
hsa-miR-324-3p, hsa-miR-590-3p, hsa-miR-335-5p, hsa-miR-199a-5p, hsa-miR-34c-5p, hsa-miR-615-3p, hsa-miR-125b-5p, hsa-miR-376c-3p, hsa-miR-147a, hsa-miR-122-5p, hsa-miR-222-3p, hsa-miR-155-5p, hsa-miR-103a-3p, hsa-miR-93-3p, hsa-miR-376a-5p, hsa-miR-26b-5p, hsa-miR-34b-5p, hsa-miR-15b-5p, hsa-miR-124-3p, hsa-miR-183-5p, hsa-miR-24-3p, hsa-miR-376b-3p, hsa-miR-22-3p, hsa-miR-23b-3p, hsa-miR-1229-3p,
hsa-miR-376a-3p, hsa-miR-148b-3p, hsa-miR-7-5p, hsa-miR-412-3p, hsa-miR-484
